# ankyrin-1 complex

Organism: Sus scrofa
Source: Gene Ontology annotations
Aspect: cellular component
Evidence codes: IEA electronic annotation; ISS sequence or structural similarity

A complex composed of ANK1, RHCE, RHAG, SLC4A1, EPB42, GYPA, GYPB and AQP1, that functions in the stability and shape of the erythrocyte membrane in human.

Genes annotated directly (5):
- RHAG (Rh associated glycoprotein): part of, IEA
- SLC4A1 (solute carrier family 4 member 1): part of, IEA
- GYPA (glycophorin A (MNS blood group)): part of, ISS
- AQP1 (aquaporin 1): part of, IEA; ISS
- ANK1 (ankyrin 1): part of, IEA

Identifier: GO:0170014
Synonyms: ankyrin complex; erythrocyte ankyrin-1 complex
Parent terms: is a membrane protein complex
